# FUBP1 (far upstream element binding protein 1)

Organism: Homo sapiens
Source: TransmiR v3, ChIP-seq

Level 1: binding at a predicted promoter (3):
hsa-mir-1302-3, hsa-mir-12136, hsa-mir-7-3
